auxotrophy (4-aminobenzoic acid)
Saccharomyces cerevisiae S288C, Saccharomyces Genome Database phenotype annotations

Parent terms: is a auxotrophy

Genes whose perturbation gives this phenotype (2):
- ABZ1 (4-amino-4-deoxychorismate synthase): null, classical genetics PMID:8346682
- ABZ2 (aminodeoxychorismate lyase ABZ2): null, systematic mutation set PMID:17873082
